USF1 (upstream transcription factor 1) (part 3 of 5)
Homo sapiens, UniBind robust binding sites

Method: ChIP-seq peaks with a well-placed motif match, within 1000 bases of a transcription start site; from most of the collection's experiments

Genes with a site, most supported first, continued:
HEY1, E2F5, AC011773.1, ENSG00000260493, RIPK2, PARAIL, PLEKHF2, ENSG00000253320, UTP23, AC100871.2, LOC124902026, ASAP1, MINCR, ZNF696, MROH6, PYCR3, PLEC, EXOSC4, AC109322.1, ENSG00000290230, CPSF1, AC233992.3, C8orf33, PUM3, ENSG00000289552,
BRD10, MIR4665, BNC2, CNTLN, RPS6, CDKN2A, CDKN2B-AS1, AL449423.1, C9orf72, ENSG00000232983, RUSC2, CLTA, POLR1E, ENSG00000291061, ENSG00000270954, LINC02872, CKS2, SECISBP2, ENSG00000229694, LOC105379829, AOPEP, AL157936.1, MIR6081, HSD17B3-AS1, PRXL2C,
AL359710.1, TMEM246-AS1, ZNF462, RPL31P43, WDR31, AKNA, CDK5RAP2, ZBTB26, ARPC5L, ZNF79, CIZ1, GLE1, ZER1, ENSG00000226355, C9orf50, ASB6, ABL1, QRFP, LINC02846, GPSM1, PMPCA, ENTR1, SNORA17A, ENSG00000281808, FBXW5,
C8G, NPDC1, ENSG00000238123, EBP, ENSG00000286268, TBC1D25, PIM2, WNK3, VCF2, SPIN2B, AL022157.1, OGT, XIST, ENSG00000278039, UPRT, ENSG00000276892, TSPAN6, ARMCX4, ARMCX2, TCEAL2, BEX1, PRPS1, SOWAHD, CSAG1, MAGEA12,
CSAG4, PNMA3, RENBP, FAM50A, RPS4Y1, AC006040.1, UTY, TXLNGY, BCORP1, LINC02593, PLEKHN1, TTLL10, ACAP3, PUSL1, AURKAIP1, RN7SL657P, GNB1, GNB1-DT, PRXL2B, ENSG00000289610, AL365330.1, CEP104, DFFB, HES2, H6PD,
CTNNBIP1, AL357140.4, ENSG00000230337, C1orf167, MIIP, LINC02766, PRDM2, KAZN, PLEKHM2, SPATA21, NBPF1, UBR4, EMC1-AS1, MRTO4, EMC1, SLC66A1, AKR7A2, ENSG00000158747, MICOS10, MICOS10-DT, ENSG00000270136, TMCO4, UBXN10, PLA2G2C, MUL1,
DDOST, HSPG2, HNRNPR, IFNLR1, NIPAL3, RUNX3, SYF2, AL031432.4, MAN1C1, ZNF593, C1orf232, CD52, LIN28A, GPR3, FGR, ENSG00000270605, ENSG00000279443, TRNAU1AP, MATN1-AS1, PUM1, PEF1, ENSG00000235790, AC114488.3, AL354919.2, TXLNA,
AK2, PSMB2, AL591845.1, MIR6732, ENSG00000232273, MANEAL, HEYL, NFYC, ENSG00000272145, PPIH, ENSG00000288955, ATP6V0CP4, AC099795.1, MIR6733, CCDC24, RNU5F-1, PLK3, DYNLT4, BTBD19, ENSG00000290041, TMEM69, C1orf185, TTC39A, TXNDC12, ZFYVE9,
MTCO2P34, ENSG00000237352, AC093424.1, NFIA, ALG6, LEPR, LEPROT, SGIP1, DNAI4, MIER1, ENSG00000289394, LRRC40, SRSF11, RABGGTB, SNORD45C, MSH4, ENSG00000233008, RPF1, SPATA1, GNG5, C1orf52, ZNF326, ENSG00000228175, RPL5, RN7SL692P,
MIR760, AL049796.1, RWDD3, RWDD3-DT, AGL, CLCC1, AMIGO1, CHI3L2, DDX20, LOC101928718, RSBN1, AL137856.1, BCAS2, RNVU1-2A, NUDT17, RNVU1-22, TARS2, ARNT, ANXA9, POGZ, S100A10, S100A4, SNAPIN, RNU7-57P, TDRD10,
SHE, EFNA4, EFNA4-EFNA3, DAP3, YY1AP1, BCAN-AS2, METTL25B, ISG20L2, PRCC, LRRC71, ETV3, ENSG00000229961, IGSF9, F11R, B4GALT3, AL592295.5, ATF6, ATF6-DT, ENSG00000203307, GPA33, FIRRM, METTL18, FMO4, MIR3120, MIR214,
PIGC, DARS2, CENPL, MRPS14, RASAL2, RASAL2-AS1, ENSG00000289432, FAM20B, SOAT1, RGS16, GLRX2, NEK7, LOC124904478, LOC124900414, DDX59-AS1, ENSG00000234678, ARL8A, ENSG00000228288, AC098934.4, CYB5R1, MDM4, ELK4, ENSG00000285417, RASSF5, SYT14,
KCTD3, LYPLAL1, LYPLAL1-DT, MTARC2, TLR5, CNIH4, ENAH, SDE2, ENSG00000289341, PARP1, COQ8A, SNAP47, ARF1, C1orf35, ABCB10, TTC13, ARV1, LINC01348, B3GALNT2, ERO1B, RPL35P1, ENSG00000225401, TFB2M, CNST, RPL7AP82,
SCCPDH, ENSG00000290683, ENSG00000229703, ZNF672, IDI1, ENSG00000234556, ANKRD16, PFKFB3-AS1, LINC02642, CDNF, SUV39H2, ENSG00000272853, RSU1, LOC105376435, DNAJC1, KIAA1217, PDSS1, SELENOOLP, ENSG00000279212, ACBD5, ENSG00000215409, ENSG00000241621, MAP3K8, ENSG00000289874, ZNF438,
CCDC7, ENSG00000286409, NRP1, ZNF248, ENSG00000236514, LINC01264, FXYD4, ZNF239, NCOA4, PRKG1, IPMK, ATOH7, DNA2, LRRC20, DDIT4, DDIT4-AS1, DNAJC9, DNAJC9-AS1, ENSG00000288559, SYNPO2L, ENSG00000272692, AC010997.5, RPS24, MAT1A, TSPAN14,
LOC124902473, BMPR1A, AC067750.1, STAMBPL1, PANK1, PANK1-AS1, KIF11, AL358613.2, CEP55, TBC1D12, ENTPD1, RNA5SP324, OLMALINC, ENSG00000289301, NDUFB8, ENSG00000255339, MRPL43, TWNK, SFXN3, LDB1, PSD, C10orf95-AS1, ACTR1A, ENSG00000272933, GPAM,
CASP7, VWA2, RAB11FIP2, CASC2, LINC00867, ENSG00000234569, MCMBP, NSMCE4A, RNU6-728P, ABRAXAS2, AL731577.1, EDRF1, EDRF1-DT, AL158835.2, DPYSL4, STK32C, AL451069.2, PKP3, TALDO1, CD151, POLR2L, AP2A2, MUC5B, TOLLIP, TOLLIP-DT,
DUSP8, KRTAP5-AS1, LSP1, CD81, TSSC4, FAM86GP, STIM1, STIM1-AS1, MIR4687, TRIM6, TRIM6-TRIM34, SMPD1, ARFIP2, TIMM10B, ENSG00000283977, TMEM41B, ZNF143, ZNF143-AS1, ENSG00000289518, ENSG00000254554, AMPD3, CYP2R1, NAV2, LOC124902847, CAPRIN1,
LOC101929918, AL137224.1, AC090692.2, ALX4, ZNF408, ARHGAP1, PSMC3, CELF1, CNOT12, SLC43A3, SLC15A3, FTH1, GANAB, SNORA57, LBHD1, TMEM223, MIR6514, SNORD27, CHRM1, PTTG1P2, SLC22A24, PLAAT3, ATL3, RCOR2, OTUB1,
AP005273.2, ATG2A, SLC25A45, FRMD8, ENSG00000277599, ENSG00000278050, ZNRD2, ENSG00000260233, SNX32, CCDC85B, SF3B2, B4GAT1, B4GAT1-DT, SPTBN2, MIR6860, GSTP1, TBX10, KMT5B, IGHMBP2, MRPL21, LOC338694, CCND1, CTTN, ENSG00000246889, NADSYN1,
P2RY2, LOC124902709, ENSG00000256148, PGM2L1, AP001085.1, ENSG00000255136, GDPD5, THAP12, GVQW3, AQP11, CLNS1A, ALG8, KCTD21-AS1, GAB2, CCDC90B, ENSG00000255234, SYTL2, CCDC83, ENSG00000279742, MSANTD4, GUCY1A2, EXPH5, CFAP68, FDXACB1, ENSG00000258529,
BUD13, BUD13-DT, PAFAH1B2, ENSG00000254678, RPS25, TRAPPC4, ENSG00000283704, HYOU1, ABCG4, OAF, GRIK4, SORL1, SORL1-AS1, AP000926.2, LOC124900305, ENSG00000255045, KIRREL3-AS3, ZNF123P, SNX19, GLB1L2, AC006205.1, RAD52, AC004803.1, ERC1, MIR3649,
ADIPOR2, DCP1B, AC005342.1, TULP3, TEAD4, PLEKHG6, SCNN1A, CDCA3, APOLD1, MGST1, AEBP2, BCAT1, ENSG00000255921, BMAL2, LINC00941, ETFBKMT, DNM1L, YARS2, AC087588.3, ENSG00000274293, KIF21A, ENSG00000273015, RPAP3, ENSG00000257433, SENP1,
AC024257.4, DDX23, MCRS1, TMBIM6, AQP6, CERS5, TFCP2, KRT7-AS, KRT78, ATF7, ATF7-NPFF, ATP5MC2, SMUG1, PYM1, RPL41, MYL6B, PAN2, GLS2, ENSG00000285528, PTGES3, R3HDM2-DT, GLI1, TSFM, ATP23, XPOT,
ENSG00000280181, ENSG00000213344, ENSG00000256083, TMBIM4, NTAN1P3, LINC02408, MDM2, AC130415.1, ENSG00000139323, GALNT4, ENSG00000270344, LINC02391, EEA1, UBE2N, AC073655.2, MIR7844, NDUFA12, SNRPF, SNRPF-DT, SCYL2, DEPDC4, ENSG00000258288, HSP90B1, TTC41P, MIR3652,
AC078874.1, TMEM263, TMEM263-DT, ALKBH2, FAM222A, ATP2A2, MIR6760, MAPKAPK5, MAPKAPK5-AS1, ENSG00000292259, AC079384.1, VSIG10, PEBP1, RAB35, RAB35-AS1, RPLP0, PXN-AS1, RNU4-2, DYNLL1, NRAV, COQ5, P2RX7, AC069209.1, AC069209.2, P2RX4,
ANAPC5, ENSG00000256742, TMEM120B, CFAP251, BCL7A, CLIP1, ZCCHC8, AC127002.2, ENSG00000280138, COPS5P2, TMED2, ENSG00000247373, ENSG00000280354, AACS, ADGRD1, ENSG00000279283, AC137590.2, EP400P1, AC138466.1, LINC02361, PGAM5, ZNF605, LOC124903064, ZNF26, ZNF891,
ZNF10, ENSG00000256825, SKA3, MRPL57, LINC00463, FLT3, POMP, ENSG00000289569, LINC00426, NBEA, CCDC169, CCDC169-SOHLH2, ALG5, ELF1, WBP4, MTRF1, TPT1, ENSG00000170919, SLC25A30, ENSG00000251015, SETDB2, EBPL, BORA, MZT1, COMMD6,
CLN5, ENSG00000283208, ENSG00000289878, DNAJC3, DNAJC3-DT, ENSG00000285448, TM9SF2, PCCA, ENSG00000274605, ABHD13, LIG4, ING1, PRECSIT, MCF2L, ADPRHL1, UPF3A, CCNB1IP1, PARP2, AL355075.4, RPPH1, RNASE9, ANG, RNASE4, ENSG00000259171, METTL17,
RNASE7, TRDV3, TRAJ50, TRAJ51, ENSG00000259003, ENSG00000259054, ABHD4, AC243965.2, RBM23, ENSG00000237054, ACIN1, REC8, RABGGTA, AL096870.6, AL096870.8, NFATC4, HECTD1, NFKBIA, PNN, PNN-AS1, RPS29, RN7SL1, RPL36AL, MGAT2, RN7SL2,
AL627171.1, ENSG00000282885, MAP4K5, ATL1, TXNDC16, GPR137C, STYX, GNPNAT1, GNPNAT1-DT, FERMT2, AL352979.4, TRMT5, SYNE2, FUT8, ENSG00000276116, ENSG00000258689, NPC2, ISCA2, FOS, BATF, AL049775.3, AL162171.1, PSMC1, ENSG00000275198, AL133240.2,
LYSET, MOAP1, ENSG00000259066, AL049839.3, DICER1, DICER1-AS1, AK7, PAPOLA, ENSG00000260806, YY1, MEG3, MIR4710, ADSS1, GOLGA6L2, GABRB3, AC127522.1, FAN1, FMN1, DPH6, DPH6-DT, KNL1, GCHFR, EXD1, CHP1, EHD4,
PLA2G4E-AS1, TUBGCP4, ZSCAN29, SORD, SHF, AC051619.8, AFG2B, MAPK6, MAPK6-DT, RPS13P8, RSL24D1, PRTG, TCF12, ENSG00000285253, POLR2M, GCNT3, AC007950.1, TRIP4, PIF1, CLPX, RNU5B-1, HACD3, DENND4A, RAB11A, MIR4512,
ENSG00000259347, MAP2K5, MAP2K5-DT, KIF23, KIF23-AS1, CELF6, SCAMP5, ENSG00000260483, ETFA, MORF4L1, TMED3, FAH, ENSG00000259404, ENSG00000259609, ENSG00000291062, AC048382.1, POLGARF, GDPGP1, CIB1, ENSG00000284626, NGRN, ENSG00000275674, PRC1, ALDH1A3, OR4F13P,
LUC7L, MRPL28, CIAO3, MSLNL, AL031008.1, ENSG00000260403, TPSP2, UBE2I-AS1, UNKL, TBL3, ENSG00000277602, GFER, TRAF7, SNORD60, SNHG19, ENSG00000281010, ECI1, SRRM2-AS1, ELOB, AC092117.1, LOC101929566, AC004233.1, AC004233.2, TNFRSF12A, CLDN6,
MMP25, LOC124903629, AC108134.2, OR1F1, TRAP1, LOC105371062, ENSG00000288935, DNAJA3, AC012676.3, NAGPA-AS1, ENSG00000261811, CARHSP1-DT, RNA5SP404, NUBP1, ENSG00000289073, CLEC16A, ZC3H7A, AC010654.1, RSL1D1, ENSG00000263307, AC010333.3, ENSG00000262097, ARL6IP1, ENSG00000260342, SYT17,
TMC5, ENSG00000263237, ABCA15P, ENSG00000283421, SMG1P3, ENSG00000291073, OTOA, NDUFAB1, SLC5A11, NUPR1, AC145285.3, TUFM, QPRT, KIF22, PAGR1, HIRIP3, INO80E, DOC2A, GDPD3, ENSG00000280211, MIR762HG, MIR4519, FBXL19, FBXL19-AS1, AC023813.3,
LINC02128, RPGRIP1L, FTO, LINC02169, GNAO1-DT, AC092140.1, ENSG00000205361, ENSG00000291095, MT1X, ENSG00000259827, CIAPIN1, COQ9, KIFC3, CFAP20, ENSG00000260927, BEAN1-AS1, AC010542.2, TK2, CKLF, CKLF-CMTM1, CIAO2B, CES2, RIPOR1, ACD, PARD6A,
GFOD2, THAP11, NUTF2, CENPT, ESRP2, ENSG00000261395, NFAT5, NQO1, NQO1-DT, EXOSC6, ENSG00000279123, ZNF23, ENSG00000247324, IST1, GLG1, MLKL, TMEM231, ADAT1, AC009139.1, DYNLRB2, ENSG00000259867, MPHOSPH6, ENSG00000261029, MBTPS1, ENSG00000260018,
GSE1, COX4I1, EMC8, ZCCHC14, ZCCHC14-DT, ZFPM1, SNAI3, CDT1, AC135782.3, RPL13, CPNE7, FANCA, ENSG00000198211, TUBB3, CENPBD1P, AFG3L1P, TLCD3A, RILP, OVCA2, AC090617.10, ENSG00000272911, P2RX5, P2RX5-TAX1BP3, ENSG00000263312, UBE2G1,
GGT6, MINK1, RNF167, SLC25A11, CAMTA2, AC004771.3, ZFP3, ZFP3-DT, ZNF594, ZNF594-DT, C1QBP, BTF3P14, RNASEK-C17orf49, BACC1, DLG4, ACADVL, SLC2A4, NEURL4, ENSG00000224647, AC113189.1, USP43, AC118755.2, GAS7, PIGL, AC104024.4,
MPRIP, ENSG00000225442, MED9, ENSG00000280198, FLII, MIEF2, SLC47A1, ULK2, AC015726.2, TMEM97, PIGS, ALDOC, TLCD1, AC010761.2, RNU6-920P, AC104564.5, CRLF3, RNF135, AC138207.4, MIR193A, AC003101.2, LNCMB1, C17orf75, TADA2A, RNA5SP440,
CDK12, PNMT, CSF3, ENSG00000265799, P3H4, FKBP10, KAT2A, EZH1, CNTD1, COA3, LSM12, AC217774.2, ENSG00000289729, AC018521.3, CBX1, SKAP1, AC036222.1, HOXB-AS3, PHB1, SLC35B1, AC015795.1, AC027801.3, DLX4, ITGA3, PICART1,
COX11, STXBP4, TMEM100, DGKE, C17orf67, AC015912.1, ENSG00000279069, ENSG00000229590, TSPOAP1-AS1, MIR142HG, RNF43, MTMR4, ENSG00000289147, ENSG00000290039, STRADA, ICAM2, RGS9, AC005332.1, KCNJ2, CDC42EP4, RAB37, MRPL58, SLC16A5, NUP85, MRPS7,
GGA3, ERLN, TRIM47, TRIM65, AC087289.2, PRPSAP1, AC021683.1, IL40, ENSG00000267676, RBFOX3, CEP131, NDUFAF8, ENSG00000289913, NPLOC4, TSPAN10, HGS, ARL16, ANAPC11, SIRT7, LRRC45, CENPX, METRNL, ENSG00000262898, NDC80, METTL4,
TGIF1, IMPA2, ENSG00000279962, SNRPD1, AC027449.1, RBBP8, AC090912.1, MIR4741, LAMA3, DTNA, ZSCAN30, AC011815.1, MIR4527, ENSG00000279366, ELAC1, ENSG00000267699, MEX3C, NARS1, NEDD4L, LOC105372143, RTTN, LOC105372180, TIMM21, FBXO15, AC090338.1,
ENSG00000280205, ENSG00000266844, TXNL4A, RBFA, AC090360.1, POLRMT, PRTN3, NDUFS7, MBD3, CSNK1G2, DOT1L, PLEKHJ1, SF3A2, MIR6789, LINGO3, AC006538.1, NCLN, FZR1, PLIN4, NDUFA11, VMAC, ENSG00000267314, ENSG00000267740, ENSG00000269680, VAV1,
PEX11G, PNPLA6, STXBP2, AC008763.1, RETN, SNAPC2, ENSG00000289255, CERS4, ZNF561, ZNF561-AS1, ENSG00000266950, EIF3G, S1PR2, ICAM4, RAVER1, AC114271.1, DNM2, MIR638, KANK2, CCDC159, FBXW9, RTBDN-AS1, DNASE2, AC020934.2, SYCE2,
MIR5695, LYL1, NACC1, BRME1, CC2D1A, RFX1, AC022098.4, ASF1B, ADGRL1-AS1, ADGRE5, NDUFB7, ENSG00000267609, RAB8A, EPS15L1, C19orf44, CALR3, SLC35E1, LOC105372295, F2RL3, PGLS, PGLS-DT, KLHL26, NR2C2AP, GATAD2A, ZNF90,
LINC00662, LINC02987, CEP89, FAAP24, PDCD2L, ZNF181, AC020910.5, AC008555.1, ENSG00000267767, FXYD5, LSR, ZBTB32, NFKBID, ALKBH6, ENSG00000248101, LOC101927572, LINC00665, AC092295.1, ZNF260, ZNF529, ZNF529-AS1, ZNF567, ENSG00000225975, ZNF875, ZNF527,
ZNF540, ZNF571, ZFP30, ACTN4, TIMM50, FBL, MAP3K10, ITPKC, COQ8B, RAB4B, ENSG00000171570, CEACAM5, ENSG00000267881, MIR6797, ENSG00000268643, ENSG00000236807, LOC124900431, CBLC, APOE, KLC3, FOSB, SIX5, ENSG00000267395, PNMA8A, CALM3,
PPP5D1P, MIR3190, MIR3191, SYNGR4, TMEM143, CA11, BCAT2, SNRNP70, PPFIA3, C19orf73, SNORD35B, MIR150, RRAS, PTOV1, PTOV1-AS1, POLD1, SMIM47, AC010325.2, KLK15, CTU1, SIGLEC17P, ZNF614, MBOAT7, TSEN34, PPP1R12C,
RPL28, CCDC106, ZNF787, ZNF444, ZNF749, ZNF419, ENSG00000268107, ZIK1, TPRG1LP1, ENSG00000269236, ZNF544, ENSG00000283515, A1BG-AS1, AC012313.9, ZBTB45, TRIM28, RN7SL525P, AC093904.1, AC082651.4, AC104794.2, AC099344.2, UBXN2A, FAM228B, PFN4, ITSN2,
RPL37P11, CENPA, MRPL33, FOSL2, CLIP4, ENSG00000119812, SULT6B1, CEBPZOS, LINC02613, SRSF7, RHOQ, ATP6V1E2, TTC7A, ERLEC1, ENSG00000115239, SPTBN1, CFAP36, CCT4, CNRIP1, ENSG00000203395, CYP26B1, ALMS1, ENSG00000285068, BOLA3, BOLA3-DT,
SLC4A5, AUP1, HTRA2, HK2, MRPL19, CTNNA2, ENSG00000186854, AC062037.3, USP39, RNU2-63P, LOC105374852, EIF2AK3-DT, ZNF514, ZNF2, ENSG00000289685, ZNF892, ENSG00000289370, STARD7, ENSG00000204685, TMEM127, CIAO1, ITPRIPL1, LOC105373496, ARID5A, CNNM4,
UNC50, COA5, TXNDC9, EIF5B, PDCL3, RANBP2, MALL, ACOXL, IL1RN, LOC102723413, AC009303.3, CCDC93, ENSG00000279227, RNU4ATAC, ENSG00000265451, NIFK, IWS1, PTPN18, ENSG00000223631, UBXN4, DARS1, DARS1-AS1, ARHGAP15, ENSG00000232606, ENSG00000287115,
LOC124900532, RND3, RIF1, STAM2, AC079790.2, GPD2, CYTIP, FIGN, ENSG00000254552, NOSTRIN, BBS5, ENSG00000251569, ENSG00000214369, ENSG00000234350, GAD1, AC007405.2, DYNC1I2, GPR155, ENSG00000226853, HOXD3, ENSG00000226363, AC079305.1, CHROMR, GULP1, PMS1,
ORMDL1, STAT1, MOB4, ENSG00000227946, KLF7, MIR7845, CREB1, PIKFYVE, ENSG00000289002, TMBIM1, WNT10A, ENSG00000236445, ANKZF1, ATG9A, TUBA4A, TUBA4B, MIR153-1, ACSL3, ENSG00000234193, AP1S3, WDFY1, ENSG00000286239, AC062015.1, RHBDD1, ENSG00000290086,
ENSG00000231534, DIS3L2, UGT1A1, RAB17, RAB17-DT, UBE2F, UBE2F-SCLY, KLHL30, HES6, PER2, ENSG00000283635, AC145625.2, AC124862.1, MTERF4, ENSG00000289253, PPP1R7, PASK, ATG4B, THAP4, RBCK1, AL110114.1, NSFL1C, STK35, ENSG00000241690, C20orf141,
ITPA, ENSG00000289494, TMEM230, PCNA, LINC00658, LOC124904863, PLCB4, SNAP25, SNAP25-AS1, ISM1, ZNF133, ENSG00000233492, HM13, ENSG00000289875, ID1, MIR3193, ASXL1, BPIFB1, RALY, RALY-AS1, AHCY, TP53INP2, CNBD2, EPB41L1, AAR2,
AL034422.1, BLCAP, SNHG17, SNHG11, SRSF6, ENSG00000288000, MYBL2, YWHAB, AL008725.1, TOMM34, WFDC10A, AL008726.1, ENSG00000239783, ENSG00000289895, NCOA3, LINC01523, PARD6B, ENSG00000231703, MIR4756, STX16, STX16-NPEPL1, ENSG00000225806, CTSZ, LOC105372710, OGFR,
MIR124-3, TNFRSF6B, USP16, AF129075.2, TIAM1, SCAF4, URB1, ENSG00000256073, PAXBP1-AS1, GART, SON, DOP1B, HLCS, BRWD1, ENSG00000255568, ENSG00000227702, RRP1, TRAPPC10, ITGB2, PICSAR, COL18A1, ENSG00000273796, HDHD5, HDHD5-AS1, BID,
LINC01634, TUBA8, ENSG00000260924, ENSG00000289481, MRPL40, UFD1-AS1, C22orf39, GNB1L, RTL10, ENSG00000289960, COMT, PRODHLP, YDJC, TOP3B, ENSG00000253631, MIF, ADORA2A, TPST2, ENSG00000289489, HSCB, CHEK2, AP1B1, ENSG00000290778, OSM, RNF215,
OSBP2, RBFOX2, CSF2RB, ENSG00000287236, GGA1, ANKRD54, MIR658, ENSG00000278948, APOBEC3H, SGSM3, LINC01315, TTLL1, MCAT, SMC1B, RIBC2, WNT7B, LOC730668, TRMU, TBC1D22A, TRCR1, ZBED4, BX539320.1, PIM3, MOV10L1, SELENOO,
TRABD-AS1, AL022328.1, TUBGCP6, ENSG00000288871, TYMP, CHKB, CHKB-DT, MAPK8IP2, ITPR1-DT, THUMPD3-AS1, SETD5, JAGN1, ENSG00000291078, BRK1, HRH1, TAMM41, ENSG00000223398, VN1R21P, CHCHD4, TMEM43, XPC, LSM3, MRPS25, ENSG00000249786, AC090945.1,
TOP2B, MIR4442, NGLY1, NEK10, AZI2, ZCWPW2, ENSG00000283563, CMTM7, ENSG00000288972, MYD88, CSRNP1, AC092053.2, ZNF621, AC009743.1, CCK, AC018358.1, TCAIM, AC104187.1, SACM1L, ENSG00000230530, NBEAL2, NCKIPSD, DALRD3, IMPDH2, AC137630.3,
RHOA, APEH, MIR5193, MST1R, AC105935.1, HYAL2, ENSG00000235058, MANF, ENSG00000288988, ENSG00000272762, RFT1, TKT, SELENOK, ENSG00000289063, AC137936.1, DNASE1L3, MAGI1, SAMMSON, AC097634.2, EIF4E3, LINC00870, TMEM30CP, TBC1D23, RPL24, ENSG00000244119,
NXPE3, C3orf52, RABL3, GTF2E1, SLC12A8, TXNRD3, ENSG00000289641, ENSG00000290035, AC112484.3, ENSG00000290242, CFAP92, CNBP, LOC105374101, NCK1-DT, ENSG00000244493, PLSCR2, PLSCR1, ENSG00000289086, LINC00886, AC092944.1, IQCJ-SCHIP1, SLC7A14, TBL1XR1, ZNF639, SOX2,
ENSG00000289435, ABCC5, CAMK2N2, FAM131A, CLCN2, POLR2H, LINC01840, TRA2B, DNAJB11, TBCCD1, ST6GAL1, LPP, LPP-AS2, LSG1, MIR3137, PCYT1A, TM4SF19, ENSG00000273331, FBXO45, WDR53, AC092933.2, NCBP2, NCBP2AS2, RPL35A, PIGG,
ZNF721, CPLX1, DGKQ, ENSG00000215367, ENSG00000273179, LETM1, SLC75A1, ENSG00000249673, LYAR, ZBTB49, STX18, STX18-AS1, JAKMIP1, C4orf50, MRFAP1, MRFAP1L1, KIAA0232, GRPEL1, MIR4274, AC097381.3, WDR1, NKX3-2, CPEB2, CPEB2-DT, FAM184B,
ADGRA3, LINC02473, SEL1L3, PDS5A, APBB2, TMEM33, ENSG00000249771, GNPDA2, LNX1, GSX2, TMEM165, SRD5A3-AS1, CLOCK, COX18, BTC, STBD1, ENSG00000289515, ENSG00000248408, RASGEF1B, ENSG00000284516, THAP9, GPAT3, TIGD2, METAP1, PPP3CA,
PPP3CA-DT, MTND5P5, RPL21P49, MANBA, AC096577.1, PAPSS1, LEF1-AS1, RPL34, RPL34-DT, ENSG00000289869, SLC25A31, SLC7A11, ANAPC10, ABCE1, ENSG00000285713, LRBA, RPS3A, AC107074.1, FBXW7, MIR4453HG, MIR4453, TMEM131L, TLR2P1, FGG, GUCY1A1,
RXFP1, PPID, TRIM60, LOC100420386, TLL1, CLCN3, ENSG00000198948, DCTD, CCDC110, ENSG00000249679, RNU6-1055P, F11-AS1, ENSG00000250645, TERT, LINC02236, MIR4278, MARCHF6, MARCHF6-DT, GOLPH3, ENSG00000272086, NPR3, TTC23L, TTC23L-AS1, OXCT1, ENSG00000177738,
ENSG00000251131, ANXA2R, ANXA2R-AS1, NIM1K, HMGCS1, SLC38A9, MAP3K1, GPBP1, ENSG00000289152, SMIM15, ENSG00000251279, ZSWIM6, ENSG00000288936, LINC03122, RGS7BP, NLN, SGTB, ERBIN, PIK3R1, ENSG00000248884, CENPH, ENSG00000280187, TNPO1, SERINC5, ENSG00000288741,
ENSG00000205464, XRCC4, TMEM167A, COX7C, MEF2C-AS1, POLR3G, MBLAC2, ADGRV1, RPS18P7, AC008799.2, RGMB, RGMB-AS1, NREP, ENSG00000224032, SNORA13, EPB41L4A-AS3, SRP19, TRIM36, FEM1C, SEMA6A, SEMA6A-AS2, DTWD2, LOX, PPIC, ENSG00000249996,
PHAX, SLC12A2, SLC12A2-DT, LYRM7, LINC02863, ENSG00000280420, TXNDC15, PCBD2, ENSG00000279799, SIL1, DNAJC18, SRA1, VTRNA1-3, RELL2, HDAC3, RNF14, PRELID2, GRXCR2, ABLIM3, ENSG00000286331, ATOX1, MFAP3, FAM114A2, CNOT8, AC008676.1,
CLINT1, IL12B, ENSG00000249738, C5orf47, AC113346.1, TSPAN17, FGFR4, DOK3, DDX41, FAM193B, ENSG00000272459, HNRNPAB, ENSG00000289390, MIR4638, TRIM41, WRNIP1, ENSG00000271361, ENSG00000288612, RIPK1, TMEM14B, TMEM14B-DT, ENSG00000272162, PHACTR1, SIRT5, NUP153,
ENSG00000272269, LNC-LBCS, ALDH5A1, TDP2, ACOT13, H2BC15, H2AC15, AL121944.1, AL358933.1, ZSCAN16-AS1, LINC01623, TRIM39, HCG18, ENSG00000270604, PPP1R18, MICB, DDX39B, DDX39B-AS1, SNORD84, LST1, DDAH2, VWA7, TNXB, ENSG00000286974, AL645941.1,
AL645941.3, SLC39A7, RNY4P10, RXRB, PHF1, ZBTB9, ENSG00000274259, LEMD2, HMGA1, ANKS1A, TCP11, PPARD, LRFN2, TOMM6, C6orf132, GUCA1A, CUL7, TTBK1, MAD2L1BP, TRAM2, TRAM2-AS1, AL034374.1, DST, BEND6, ENSG00000235174,
CGAS, MTO1, LCAL1, RPL7P29, PNRC1, UFL1, ENSG00000233797, LINC02532, SESN1, FIG4, AK9, GTF3C6, DCBLD1, MAN1A1, AL078600.1, ECHDC1, ENSG00000289262, LINC01013, SLC18B1, EYA4, ARFGEF3, LINC01625, AIG1, FBXO30, EPM2A-DT,
ENSG00000289851, UST, ENSG00000236591, LRP11, RAET1E-AS1, ULBP2, MTHFD1L, CNKSR3, LOC101928868, ENSG00000288520, SCAF8, SYTL3, LINC02901, AGPAT4, LINC01558, AL009176.1, ERMARD, DYNLT2, FAM120B, FAM20C, SUN1, ADAP1, COX19, INTS1, PSMG3,
PSMG3-AS1, ENSG00000230914, CHST12, ZNF890P, TNRC18, ENSG00000290091, ACTB, EIF2AK1, ICA1, ENSG00000229970, ENSG00000244239, PHF14, ENSG00000287799, GPNMB, ENSG00000234999, CYCS, CBX3, HOXA3, POU6F2, YAE1-DT, YAE1, SUGCT-AS1, PURB, AC004854.2, FIGNL1,
ENSG00000290114, LANCL2, MRPS17, SUMF2, CCT6P1, LINC03006, CCT6A2P, LINC03011, RABGEF1P1, ENSG00000291153, PMS2P4, FZD9, BAZ1B, BUD23, DNAJC30, GTF2I, HIP1, STYXL1, MDH2, SRI, MTERF1, LOC112267986, AKAP9, CDK6-AS1, SDHAF3,
TAC1, PDAP1, BUD31, ATP5MF, ATP5MF-PTCD1, PVRIG, TSC22D4, ENSG00000289760, ENSG00000184414, ENSG00000289886, SLC12A9, SLC12A9-AS1, PLOD3, RELN, CBLL1, CBLL1-AS1, IMMP2L, TMEM168, ST7-AS2, ING3, CADPS2, WASL, WASL-DT, POT1, ENSG00000224897,
ENSG00000240790, CCDC136, ATP6V1F, FLNC-AS1, TPI1P2, LOC105375501, MEST, MKLN1, AKR1B1, CYREN, AC083862.3, ZC3HAV1L, SSBP1, WEE2-AS1, ENSG00000242736, ZNF398, ENSG00000231397, TMUB1, HTR5A, NOM1, ENSG00000229365, DNAJB6, NCAPG2, ESYT2, FBXO25,
AC100810.3, MCPH1, MCPH1-DT, DEFB1, NEIL2, ENSG00000255144, LONRF1, DLC1, SLC7A2, FGL1, NUDT18, C8orf58, TNFRSF10A, TNFRSF10A-DT, AC100861.2, RNU4-71P, PBK, ENSG00000253290, LOC105379342, ENSG00000253615, AC084262.1, SARAF, AC044849.1, NRG1, ENSG00000289853,
SLC20A2, SMIM19, CHRNA6, ENSG00000215177, TCEA1, ENSG00000272192, DNAJC5B, ENSG00000245910, LY96, CRISPLD1, ZBTB10, LOC105375924, CHMP4C, RALYL, OSGIN2, TMEM64, SLC26A7, CFAP418, CFAP418-AS1, CPQ, MATN2, ENSG00000253468, ANKRD46, NACA4P, ENSG00000246263,
AZIN1, ENSG00000289653, LRP12, SAMD12, ENSG00000281641, DSCC1, SACK1A, ENSG00000253258, C8orf76, ATAD2, ENSG00000250727, NDUFB9, TATDN1, LINC00964, ENSG00000255313, AC100858.4, TRIB1, LRATD2, ENSG00000253438, MIR1207, NDRG1, CHRAC1, MROH5, LOC124902031, ENSG00000289338,
JRK, THEM6, LNCOC1, AC108002.1, ZFP41, ENSG00000272172, MAFA, GFUS, SACK1H, SCRIB, PUF60, ENSG00000287222, MROH1, DGAT1, SLC52A2, ADCK5, PPP1R16A, LRRC24, C8orf82, ZNF34, ZNF7, KANK1, UHRF2, DENND4C, FOCAD,
CDKN2B, APTX, AQP3, UBE2R2, DNAJB5, DNAJB5-DT, UNC13B, CREB3, TLN1, MIR6853, TMEM8B, HINT2, GLIPR2, MELK, TOMM5, ENSG00000256966, ALDH1B1, ENSG00000180071, ENSG00000204860, CFAP95, CFAP95-DT, PCA3, TLE1, TLE1-DT, UBQLN1,
UBQLN1-AS1, HNRNPK, ISCA1, CTSL, NXNL2, NFIL3, IARS1, ASPN, BICD2, BARX1, AL360020.1, ZNF169, ZNF782, CCDC180, ANP32B, NANS, TGFBR1, NR4A3, CT70, SLC44A1, RAD23B, CTNNAL1, ECPAS, KIAA1958, ENSG00000230185,
TRAF1, GSN, AL513122.2, STOM, LOC102723324, LHX6, RABGAP1, ENSG00000286718, LHX2, NR5A1, RPL35, ENSG00000289285, SCAI, MAPKAP1, ANGPTL2, ST6GALNAC6, NAIF1, CERCAM, PKN3, AL161785.2, IER5L, AL353803.2, UBE2V1P4, C9orf78, USP20,
MIR6855, GPR107, ENSG00000289226, HMCN2, EXOSC2, LOC128092248, FIBCD1, FAM78A, PRRC2B, SETX, TTF1, ENSG00000196205, SURF6, SURF1, SURF2, REXO4, MYMK, FAM163B, PAEPP1, ENSG00000290889, SOHLH1, CAMSAP1, DNLZ, CARD9, ENSG00000289701,
NOTCH1, NALT1, MIR4674, RABL6, AJM1, GRIN1, TPRN, DPH7, PPP2R3B, AL732314.6, ENSG00000236017, LINC00102, SYAP1, NHS, PHKA2, ENSG00000286724, PDHA1, POLA1, DYNLT3, ZNF674-AS1, ZNF674, SLC38A5, SLC35A2, PAGE5, SPIN3,
ZMAT1, TCEAL7, RNF128, ENSG00000289923, C1GALT1C1, XIAP, STAG2, SASH3, ENSG00000235189, ENSG00000225046, LINC02243, SMIM10, ENSG00000228372, MAP7D3, SLC6A8, ENSG00000232725, SRPK3, IDH3G, SSR4, EMD, PLXNA3, UBL4A, VAMP7, ENSG00000272438, AGRN,
LOC100288175, AL645608.8, RNF223, C1orf159, LINC01342, TTLL10-AS1, AL162741.1, MXRA8, CCNL2, MRPL20-AS1, ATAD3B, FAAP20, PEX10, ENSG00000227589, TP73, AL805961.1, Z98259.2, NPHP4, RNF207, ENSG00000226944, GPR153, ESPN, MIR4252, PLEKHG5, ZBTB48,
KLHL21, DNAJC11, ENSG00000228750, AL359881.3, VAMP3, Z98884.1, PARK7, AL034417.4, ERRFI1, ENSG00000238290, EIF2S3P1, RERE, GPR157, SPSB1, PIK3CD-AS1, ENSG00000280113, CTNNBIP1-AS1, KIF1B, PGD, CENPS, CENPS-CORT, AL139424.1, ENSG00000215785, EXOSC10, MIR6729,
RNU6-777P, MIR4632, AL031283.3, DDI2, UQCRHL, FAM131C, AL451042.1, CPLANE2, RNU1-2, KLHDC7A, RNU4-28P, ENSG00000226664, AL139254.3, RPS4XP4, KIF17, ECE1, ENSG00000231978, USP48, ENSG00000283234, CDC42, ENSG00000285752, LACTBL1, ASAP3, ID3, ELOA,
SRSF10, MYOM3, AL031432.1, ENSG00000284657, ENSG00000223624, PDIK1L, CEP85, PIGV, NR0B2, KDF1, MAP3K6, WASF2, SESN2, SNORA73A, AL360012.1, RNU11, AL009181.1, SRSF4, MECR, RN7SKP91, RN7SL371P, NKAIN1, SNRNP40, ZCCHC17, AL451070.1,
FABP3, ENSG00000284543, TINAGL1, ENSG00000229167, COL16A1, KPNA6, FAM167B, LCK, HDAC1, MARCKSL1, BSDC1, HPCA, TMEM54, ENSG00000233246, GPR199P, SFPQ, NCDN, KIAA0319L, AGO1, LSM10, ZC3H12A, LITATS1, MTF1, ENSG00000230955, TUBB6P1,
AKIRIN1, BMP8A, BMP8B, LOC101929536, TRIT1, MYCL, MFSD2A, ENSG00000228477, COL9A2, ZFP69B, ZFP69B-DT, KCNQ4, AC096540.1, CCDC30, CLDN19, ERMAP, ZNF691, ZNF691-DT, SLC2A1, SLC2A1-DT, CFAP144, TMEM125, ELOVL1, ENSG00000288772, PTPRF,
ARTN, ENSG00000233514, DMAP1, TMEM53, ARMH1, KIF2C, PTCH2, ENSG00000226499, HPDL, ENSG00000281112, MAST2, PIK3R3, TSPAN1, MOB3C, EFCAB14, LINC00853, ENSG00000225506, CMPK1, ELAVL4, LINC02808, ENSG00000290102, KTI12, AL445685.1, ENSG00000285839, SLC1A7,
LRP8, NDC1, YIPF1, TCEANC2, TMEM59, MIR4781, ACOT11, JUN, LOC101926907, ENSG00000290013, TM2D1, PATJ, ENSG00000271200, USP1, LINC00466, ITGB3BP, EFCAB7, PGM1, RN7SL130P, RAVER2, ENSG00000234784, LINC01359, AL357078.2, AC119800.1, IL23R,
GADD45A, AL359894.1, ANKRD13C, ANKRD13C-DT, LINC03102, AK5, USP33, FUBP1, SAMD13, MCOLN2, MCOLN3, ODF2L, LINC02801, LMO4, AL596214.1, ENSG00000225446, LINC02609, CDC7, TGFBR3, RPAP2, GLMN, GFI1, DNTTIP2, ARHGAP29, ENSG00000230427
